GO term: uroporphyrinogen-III synthase activity
Species: Homo sapiens
Database: Gene Ontology annotations
Description: Catalysis of the reaction: hydroxymethylbilane = H2O + uroporphyrinogen III.
Identifier: GO:0004852
Parent terms: is a hydro-lyase activity
Aspect: molecular function
Evidence codes: EXP inferred from experiment; IBA biological aspect of ancestor; IDA direct assay; IEA electronic annotation; TAS traceable author statement

Genes annotated directly (1):
- UROS (uroporphyrinogen III synthase): contributes to, IEA | enables, EXP PMID:11689424; IDA PMID:18004775; IDA PMID:3174619; IDA PMID:3805019; 3 more
